cardiac atrium development
Danio rerio, FishEnrichr library Phenotype GeneRIF Predicted zscore

Set type: genes predicted for the term from their co-expression with genes already linked to it

Genes (71):
cav1 gata5 zeb1b alcama hspa12b pgk1 dtnba kcnh6a mef2ca myod1 tbx5a tgfb2 cdh2 tgfb3 msrb3 nppa kdr actc2 dusp6 rock2a wnt2ba rbm24a nppb sele cdh5
gna12a myh10 tnnt2a hspb11 avpr1aa fgf3 lrrc39 vdac2 kank2 cmlc1 il6st ednraa trim63a mylk3 srgap2 styxl2 mustn1b ghrb gpib unc45b gata4 rhoua gas6 tbx20 mcamb
aqp8a.1 flncb heg1 gata6 nkx2-5 gapdh rnf207b tek jam3b ppp2r3a notch1b myo18ab macf1a popdc2 trpv4 myo1cb hspb7 smyd1b bmp10 pth4 tmem88a
